# pronephric glomerulus morphogenesis

Organism: Danio rerio
Source: FishEnrichr library Phenotype GeneRIF
Set type: genes linked to the term through PubMed papers that mention both

Genes (13):
osr1 wt1a bcl2a ponzr1 etv4 tp53 mt-co2 kirrel2 pals1a 192346 notch1a mecom vhl
